RFNG (Homo sapiens): relations recorded in curated interaction databases

RFNG interacts with CLEC12B (BioGRID) [PMID 33961781]; HTR1B (BioGRID) [PMID 33961781]; SCGB2A2 (BioGRID) [PMID 33961781]; ST14 (BioGRID) [PMID 33961781]; TMEM106A (BioGRID) [PMID 33961781].